# neuroblastic

Organism: Homo sapiens
Source: Harmonizome dataset GeneRIF Biological Term Annotations
Set type: biological term
Association: gene-biological term associations from literature-supported statements describing functions of genes
Measurement: association by literature curation

Genes (26):
TP73 LGALS3 CXCL13 DLK1 CCM2 ERBB4 ERBB2 TP53 EDNRB PTHLH ALK KIT CXCR5 MYCN DKK3 EDN1 GALR3 CCNE1 CD44 VIP PDCD10 SHH ERBB3 RET GALR2
CASR
